Disease: cone-rod dystrophy
Species: Mus musculus
Database: Alliance of Genome Resources disease annotations
Description: A retinal degeneration that characterized by progressive deterioration of the cone and rod photoreceptor cells.
Identifier: DOID:0050572
Synonyms: cone-rod degeneration; cone rod degenerations; cone-rod dystrophies; cone-rod retinal dystrophies; cone rod retinal dystrophy; CORD
Parent terms: is a monogenic disease; is a fundus dystrophy; is a Hereditary Eye Diseases
Child terms with annotated genes: cone-rod dystrophy 14 (1); cone-rod dystrophy 21 (1); cone-rod dystrophy 22 (1); cone-rod dystrophy 24 (1); cone-rod dystrophy 2 (1); X-linked cone-rod dystrophy 3 (1); X-linked cone-rod dystrophy 1 (1); cone-rod dystrophy 5 (1); cone-rod dystrophy 6 (1); cone-rod dystrophy 3 (1); Newfoundland cone-rod dystrophy (1); cone-rod dystrophy 13 (1); cone-rod dystrophy 10 (1); cone-rod dystrophy 12 (1); cone-rod dystrophy 9 (1); cone-rod dystrophy 15 (1); cone-rod dystrophy 16 (1); cone-rod dystrophy 18 (1); cone-rod dystrophy 19 (2); cone-rod dystrophy 20 (1); Jalili syndrome (1)
Evidence codes: IEA electronic annotation

Associated genes (4):
- Crb1 (crumbs family member 1, photoreceptor morphogenesis associated): implicated via orthology, IEA based on CRB1 (Hsa)
- Gnat2 (G protein subunit alpha transducin 2): implicated via orthology, IEA based on gnat2 (Dre)
- Pde6c (phosphodiesterase 6C, cGMP specific, cone, alpha prime): implicated via orthology, IEA based on PDE6C (Hsa)
- Rims2 (regulating synaptic membrane exocytosis 2): implicated via orthology, IEA based on RIMS2 (Hsa)

Further genes annotated to more specific terms (22):
Adam9, Guca1a, Abca4, Tlcd3b, Dram2, Cacna1f, Cdhr1, Unc119, Prom1, Poc1b, Cnnm4, Crx, rd22, Pitpnm3, Rpgr, Sema4a, Rlbp1, Ttll5, Rab28, Rpgrip1, Gucy2e, Cfap418
